Organism: Schizosaccharomyces pombe
Source: PomBase single-locus phenotype annotations

Genes whose perturbation gives this phenotype (4):
- cyr1 (adenylate cyclase): cyr1delta (deletion, microscopy) PMID:8001162
- mam2 (pheromone p-factor receptor Mam2): mam2-P261L (amino_acid_mutation, Not assayed or wild type, Particle size and count assay) PMID:15659165
- pat1 (serine/threonine protein kinase Ran1/Pat1): pat1-114 (amino_acid_mutation, Not assayed or wild type, Particle size and count assay) PMID:8001162
- sxa2 (serine carboxypeptidase Sxa2): sxa2delta (deletion, Particle size and count assay) PMID:8861202; sxa2delta (deletion, Particle size and count assay) PMID:8654750

Phenotype: increased rate of shmoo formation
A cellular process phenotype in which the rate, or speed, of mating projection assembly is increased.
Identifier: FYPO:0000572
Synonyms: increased rate of conjugation tube formation; increased rate of mating projection assembly; increased rate of mating projection formation; increased rate of shmoo assembly
Parent terms: is a abnormal shmoo formation
